Organism: Sus scrofa
Source: miEAA, miRBase Chromosomes precursor

microRNAs (21):
ssc-let-7a-1, ssc-mir-100, ssc-mir-10390, ssc-mir-125b-1, ssc-mir-139, ssc-mir-199a-1, ssc-mir-205, ssc-mir-214, ssc-mir-29b-2, ssc-mir-29c, ssc-mir-326, ssc-mir-34c-1, ssc-mir-489, ssc-mir-708, ssc-mir-7143, ssc-mir-9804, ssc-mir-9806-2, ssc-mir-9806-3, ssc-mir-9806-4, ssc-mir-9818, ssc-mir-9833

microRNA set: Chromosome 9
